Relations of Homo sapiens TMCO6 in curated interaction databases, through Pathway Commons

TMCO6 interacts with CCPG1 (BioGRID) [PMID 26186194]; DPP9 (IntAct/BioGRID) [PMID 26186194, 28514442, 33961781]; LSM4 (BioGRID) [PMID 33961781]; LSM5 (IntAct/BioGRID) [PMID 28514442, 33961781]; LSM6 (BioGRID) [PMID 33961781]; LSM7 (BioGRID) [PMID 33961781]; MEPCE (BioGRID) [PMID 29845934]; MINPP1 (BioGRID) [PMID 26186194]; PHYHIPL (IntAct/BioGRID) [PMID 26186194, 28514442, 33961781]; PSME4 (BioGRID) [PMID 33961781]; TOP3B (BioGRID) [PMID 35748872]; UBB (IntAct/BioGRID) [PMID 26186194, 28514442, 33961781]; UBQLN1 (IntAct/BioGRID/HPRD) [PMID 16189514, 25416956, 32296183]; ZNF511 (IntAct/BioGRID) [PMID 26186194, 28514442, 32296183, 33961781].